Organism: Rattus norvegicus
Source: Gene Ontology annotations
Aspect: molecular function
Evidence codes: IBA biological aspect of ancestor; IEA electronic annotation; ISO sequence orthology; TAS traceable author statement

Genes annotated directly (6):
- Fcgr1a: enables, IBA; IEA; ISO
- Fcgr2a: enables, ISO
- Fcgr2b: enables, IBA
- Fcgr3a: enables, IBA; ISO
- Fcgrt: enables, TAS PMID:2911353
- LOC134481532: enables, ISO

GO term: IgG receptor activity
Combining with an immunoglobulin of an IgG isotype via the Fc region, and transmitting the signal from one side of the membrane to the other to initiate a change in cell activity.
Identifier: GO:0019770
Parent terms: is a immunoglobulin receptor activity
Child terms with annotated genes: high-affinity IgG receptor activity (1); low-affinity IgG receptor activity (2)
